regulation of cytoskeleton organization
Sus scrofa, Gene Ontology annotations

Any process that modulates the frequency, rate or extent of the formation, arrangement of constituent parts, or disassembly of cytoskeletal structures.

Identifier: GO:0051493
Synonyms: regulation of cytoskeleton organisation
Parent terms: is a regulation of organelle organization
Regulates: regulates cytoskeleton organization
Child terms with annotated genes: regulation of actin cytoskeleton organization (214); negative regulation of cytoskeleton organization (92); positive regulation of cytoskeleton organization (114); regulation of microtubule cytoskeleton organization (104)
Aspect: biological process
Further genes annotated only to more specific terms: 327
Evidence codes: IBA biological aspect of ancestor; IEA electronic annotation

Genes annotated directly (2):
- SPATA4 (spermatogenesis associated 4): involved in, IBA
- TAOK1 (TAO kinase 1): involved in, IBA

Genes annotated directly: involved in, IEA (9):
- ARHGEF5 (Rho guanine nucleotide exchange factor 5)
- CAPN6 (calpain 6)
- CDK5R2 (cyclin dependent kinase 5 regulatory subunit 2)
- CLN3 (CLN3 lysosomal/endosomal transmembrane protein, battenin)
- DIAPH1 (diaphanous related formin 1)
- F11R (F11 receptor)
- PAK2 (p21 (RAC1) activated kinase 2)
- PLXNB1 (plexin B1)
- SYDE1 (synapse defective Rho GTPase homolog 1)
